GO term: positive regulation of mitophagy
Species: Canis lupus familiaris
Database: Gene Ontology annotations
Description: Any process that activates or increases the frequency, rate or extent of mitophagy.
Identifier: GO:1901526
Synonyms: positive regulation of macromitophagy; up regulation of macromitophagy; up-regulation of macromitophagy; upregulation of macromitophagy
Parent terms: is a positive regulation of macroautophagy; is a regulation of mitophagy; is a positive regulation of autophagy of mitochondrion
Regulates: positively regulates mitophagy
Child terms with annotated genes: positive regulation of type 2 mitophagy (7)
Aspect: biological process
Evidence codes: IEA electronic annotation

Genes annotated directly: involved in, IEA (7):
- HTT (huntingtin)
- DELE1 (DAP3 binding cell death enhancer 1)
- SLC25A4 (solute carrier family 25 member 4)
- FBXO7 (F-box protein 7)
- AMBRA1 (autophagy and beclin 1 regulator 1)
- PRKN (parkin RBR E3 ubiquitin protein ligase)
- CERS1 (ceramide synthase 1)

Further genes annotated to more specific terms (6):
- ATP5IF1 (ATP synthase inhibitory factor subunit 1)
- CDC37 (cell division cycle 37, HSP90 cochaperone)
- HDAC6 (histone deacetylase 6)
- HK2 (hexokinase 2)
- HUWE1 (HECT, UBA and WWE domain containing E3 ubiquitin protein ligase 1)
- PINK1 (PTEN induced kinase 1)
